TG(18:4(6Z,9Z,12Z,15Z)/24:1(15Z)/22:5(7Z,10Z,13Z,16Z,19Z))
Homo sapiens, Harmonizome dataset HMDB Metabolites of Enzymes

Link: http://www.hmdb.ca/metabolites/HMDB55444
Set type: metabolite
Association: protein-metabolite associations by manual literature curation
Measurement: association by literature curation

Genes (34):
APOA1, APOA4, APOA5, APOB, APOC3, APOE, CD36, CEL, CES1, CETP, CPT1A, CPT1B, CPT2, DGAT1, DGAT2, LIPA, LIPC, LIPE, LIPF, LIPG, LPL, MGLL, MOGAT1, MOGAT2, MOGAT3,
MTTP, P4HB, PLB1, PNLIP, PNLIPRP1, PNLIPRP2, PNPLA3, PNPLA4, SLC27A1
